pharynx (part 2 of 2)
Mus musculus, Alliance of Genome Resources curated wild-type expression

Identifier: EMAPA:16706
Parent terms: part of gut; part of foregut
Child terms with annotated genes: pharynx mesenchyme (130); pharynx epithelium (99); pharynx vascular element (2); tongue (2923); pharynx skeleton (68); pharynx skeletal muscle (4); oropharynx (12); pharynx mucosa (99); pharynx muscularis (1); hyoid cartilage primordium (19)
Aspect: anatomical structure
Further genes annotated only to more specific terms: 2432

Genes expressed here, continued:
- Kifc1: (TS22, RNA in situ) PMID:14681479
- Kifc5b: (TS22, RNA in situ) PMID:14681479
- Kit (Kit proto-oncogene receptor tyrosine kinase): (TS20, RNA in situ) PMID:1699718
- Kitl (kit ligand): (TS22, RNA in situ) PMID:14681479
- Kpna2: (TS22, RNA in situ) PMID:14681479
- Kremen1: (TS22, RNA in situ) PMID:14681479
- Krt19: (TS23, RNA in situ) PMID:21267068
- Krt5: (TS23, RNA in situ) PMID:21267068
- Kyat1: (TS22, RNA in situ) PMID:14681479; (TS23, RNA in situ) PMID:21267068
- L1cam: (TS22, RNA in situ) PMID:14681479
- Lamc1: (TS22, RNA in situ) PMID:14681479
- Lancl1: (TS22, RNA in situ) PMID:14681479
- Lars1: (TS22, RNA in situ) PMID:14681479
- Ldha: (TS22, RNA in situ) PMID:14681479
- Lhx3: (TS22, RNA in situ) PMID:14681479
- Lhx8: (TS22, RNA in situ) PMID:14681479
- Lhx9: (TS22, RNA in situ) PMID:17953485; (TS22, RNA in situ) PMID:14681479
- Lig1: (TS22, RNA in situ) PMID:14681479
- Lix1: (TS22, RNA in situ) PMID:14681479
- Llgl1: (TS22, RNA in situ) PMID:14681479
- Llgl2: (TS23, RNA in situ) PMID:21267068
- Lmo2: (TS22, RNA in situ) PMID:14681479
- Lpcat4: (TS22, RNA in situ) PMID:14681479
- Lrig1: (TS22, RNA in situ) PMID:14681479
- Lrp5: (TS22, RNA in situ) PMID:14681479
- Lrp6: (TS22, RNA in situ) PMID:14681479
- Lrrtm1: (TS23, RNA in situ) PMID:21267068
- Lsamp: (TS22, RNA in situ) PMID:14681479
- Lss: (TS22, RNA in situ) PMID:14681479
- Macroh2a1: (TS22, RNA in situ) PMID:14681479
- Magel2: (TS17, RNA in situ) PMID:10915770
- Man1a2: (TS22, RNA in situ) PMID:14681479
- Man2b1: (TS22, RNA in situ) PMID:14681479
- Mansc1: (TS22, RNA in situ) PMID:14681479
- Map2k3: (TS22, RNA in situ) PMID:14681479
- Map2k4: (TS22, RNA in situ) PMID:14681479
- Map3k12: (TS22, RNA in situ) PMID:14681479
- Map3k5: (TS17, RNA in situ) PMID:17602894; (TS22, RNA in situ) PMID:14681479; 1 more
- Map4k3: (TS22, RNA in situ) PMID:14681479
- Mapk1 (mitogen-activated protein kinase 1): (TS22, RNA in situ) PMID:14681479
- Mapk6: (TS22, RNA in situ) PMID:14681479
- Marcksl1: (TS22, RNA in situ) PMID:14681479
- Mars1: (TS22, RNA in situ) PMID:14681479
- Mboat1: (TS22, RNA in situ) PMID:14681479
- Mccc1: (TS22, RNA in situ) PMID:14681479
- Mcm5 (minichromosome maintenance complex component 5): (TS22, RNA in situ) PMID:14681479
- Mcm7: (TS22, RNA in situ) PMID:14681479
- Mdh1: (TS22, RNA in situ) PMID:14681479
- Mdh2: (TS22, RNA in situ) PMID:14681479
- Mdk (midkine): (TS22, RNA in situ) PMID:14681479
- Mecom: (TS22, RNA in situ) PMID:14681479
- Meis2: (TS22, RNA in situ) PMID:14681479
- Melk: (TS22, RNA in situ) PMID:14681479
- Mettl6: (TS22, RNA in situ) PMID:14681479
- Mgat4a: (TS22, RNA in situ) PMID:14681479
- Mgst1: (TS22, RNA in situ) PMID:14681479
- Mid1: (TS24, RNA in situ) PMID:9467009
- Mif: (TS22, RNA in situ) PMID:14681479
- Mir204: (TS23, RNA in situ) PMID:21267068
- Mki67: (TS22, RNA in situ) PMID:14681479
- Mmp15: (TS22, RNA in situ) PMID:14681479
- Mnx1: (TS15, RT-PCR) PMID:18023262
- mt-Atp6: (TS22, RNA in situ) PMID:14681479
- mt-Co3: (TS22, RNA in situ) PMID:14681479
- Mthfd1: (TS22, RNA in situ) PMID:14681479
- Mtmr2: (TS17, RNA in situ) PMID:11867209
- Mtpn (myotrophin): (TS22, RNA in situ) PMID:14681479
- Myb (Myb proto-oncogene, transcription factor): (TS22, RNA in situ) PMID:14681479
- Mylip: (TS22, RNA in situ) PMID:14681479
- Nars1: (TS22, RNA in situ) PMID:14681479
- Ncoa6: (TS22, RNA in situ) PMID:14681479
- Ndrg2: (TS22, RNA in situ) PMID:14681479
- Ndufa7: (TS22, RNA in situ) PMID:14681479
- Ndufs1: (TS22, RNA in situ) PMID:14681479
- Ndufs2: (TS22, RNA in situ) PMID:14681479
- Ndufv3: (TS22, RNA in situ) PMID:12466854
- Nek6: (TS22, RNA in situ) PMID:14681479
- Nek7: (TS22, RNA in situ) PMID:14681479
- Neo1: (TS22, RNA in situ) PMID:14681479
- Nfe2l2: (TS22, RNA in situ) PMID:14681479
- Nfia: (TS22, RNA in situ) PMID:14681479
- Nfix: (TS22, RNA in situ) PMID:14681479
- Nfkb1: (TS22, RNA in situ) PMID:14681479
- Nfs1: (TS22, RNA in situ) PMID:14681479
- Ngfr: (TS22, RNA in situ) PMID:14681479
- Nkx2-3: (TS15, RNA in situ) PMID:10733590
- Nkx2-4: (TS22, RNA in situ) PMID:14681479
- Nkx2-5: (TS15, RNA in situ) PMID:9621431; (TS15, RNA in situ) PMID:10733590; 1 more
- Nme7: (TS22, RNA in situ) PMID:14681479
- Notch3: (TS22, RNA in situ) PMID:14681479
- Nr1d2: (TS22, RNA in situ) PMID:14681479
- Nr2f2: (TS22, RNA in situ) PMID:14681479
- Nr2f6: (TS22, RNA in situ) PMID:14681479
- Nrcam: (TS22, RNA in situ) PMID:14681479
- Nrip1: (TS22, RNA in situ) PMID:14681479
- Nrtn: (TS22, RNA in situ) PMID:14681479
- Nt5c2: (TS22, RNA in situ) PMID:14681479
- Nt5c3: (TS22, RNA in situ) PMID:14681479
- Ntan1: (TS22, RNA in situ) PMID:14681479
- Ntf3: (TS22, RNA in situ) PMID:14681479
- Nudc: (TS22, RNA in situ) PMID:14681479
- Nudt21: (TS22, RNA in situ) PMID:14681479
- Nudt5 (nudix hydrolase 5): (TS22, RNA in situ) PMID:14681479
- Nuf2: (TS22, RNA in situ) PMID:14681479
- Oat: (TS22, RNA in situ) PMID:14681479
- Ocln: (TS22, RNA in situ) PMID:14681479
- Odc1 (ornithine decarboxylase, structural 1): (TS22, RNA in situ) PMID:14681479
- Ogdh: (TS22, RNA in situ) PMID:14681479
- Ogt: (TS22, RNA in situ) PMID:14681479
- Os9: (TS22, RNA in situ) PMID:14681479
- Otx1 (orthodenticle homeobox 1): (TS22, RNA in situ) PMID:14681479; (TS22, RNA in situ) PMID:17953485; 1 more
- P3h4: (TS22, RNA in situ) PMID:14681479
- Pafah1b1: (TS22, RNA in situ) PMID:14681479
- Pak4: (TS22, RNA in situ) PMID:14681479
- Pank1: (TS22, RNA in situ) PMID:14681479
- Papola: (TS22, RNA in situ) PMID:14681479
- Papss1: (TS22, RNA in situ) PMID:14681479
- Parva: (TS22, RNA in situ) PMID:14681479
- Patz1: (TS22, RNA in situ) PMID:14681479
- Pax6: (TS22, RNA in situ) PMID:17953485
- Pax9: (TS17, RNA in situ) PMID:11641221
- Paxbp1: (TS22, RNA in situ) PMID:14681479
- Pcdh17: (TS22, RNA in situ) PMID:14681479
- Pcdha: (TS22, RNA in situ) PMID:14681479
- Pck2: (TS22, RNA in situ) PMID:14681479
- Pcx: (TS22, RNA in situ) PMID:14681479
- Pcyt2: (TS22, RNA in situ) PMID:14681479
- Pde5a: (TS22, RNA in situ) PMID:14681479
- Pde6d (phosphodiesterase 6D, cGMP-specific, rod, delta): (TS22, RNA in situ) PMID:14681479
- Pde7a: (TS22, RNA in situ) PMID:14681479
- Pdgfa: (TS17, RNA in situ) PMID:1451656
- Pdhb: (TS22, RNA in situ) PMID:14681479
- Pdk1: (TS22, RNA in situ) PMID:14681479
- Pdk3: (TS22, RNA in situ) PMID:14681479
- Pdlim1 (PDZ and LIM domain 1 (elfin)): (TS23, RNA in situ) PMID:21267068
- Pds5a: (TS22, RNA in situ) PMID:14681479
- Per2: (TS22, RNA in situ) PMID:14681479
- Pex14: (TS22, RNA in situ) PMID:14681479
- Pfkfb2: (TS22, RNA in situ) PMID:14681479
- Pfkl: (TS22, RNA in situ) PMID:14681479
- Pgam1: (TS22, RNA in situ) PMID:14681479
- Pgam2: (TS22, RNA in situ) PMID:14681479
- Pgk1: (TS22, RNA in situ) PMID:14681479
- Pgrmc1 (progesterone receptor membrane component 1): (TS22, RNA in situ) PMID:14681479
- Phgdh: (TS22, RNA in situ) PMID:14681479
- Pigf: (TS22, RNA in situ) PMID:14681479
- Pigq: (TS22, RNA in situ) PMID:14681479
- Pigv: (TS22, RNA in situ) PMID:14681479
- Pip5k1a: (TS22, RNA in situ) PMID:14681479
- Pisd: (TS22, RNA in situ) PMID:14681479
- Pitx1: (TS22, RNA in situ) PMID:14681479
- Pklr: (TS22, RNA in situ) PMID:14681479
- Pkm: (TS22, RNA in situ) PMID:14681479
- Pla2g10: (TS22, RNA in situ) PMID:14681479
- Pla2g12a: (TS22, RNA in situ) PMID:14681479
- Pla2g4a: (TS22, RNA in situ) PMID:14681479
- Pla2g4e: (TS22, RNA in situ) PMID:14681479
- Plagl1 (pleiomorphic adenoma gene-like 1): (TS15, RNA in situ) PMID:16193498; (TS17, RNA in situ) PMID:16193498
- Plcb3: (TS22, RNA in situ) PMID:14681479
- Plcb4 (phospholipase C, beta 4): (TS22, RNA in situ) PMID:14681479
- Plcd3: (TS22, RNA in situ) PMID:14681479
- Plxna3: (TS22, RNA in situ) PMID:14681479
- Plxnb1: (TS22, RNA in situ) PMID:14681479
- Plxnb2: (TS22, RNA in situ) PMID:14681479
- Pmel: (TS22, RNA in situ) PMID:14681479
- Pnp: (TS22, RNA in situ) PMID:14681479
- Pnrc1: (TS22, RNA in situ) PMID:14681479
- Pofut2: (TS22, RNA in situ) PMID:14681479
- Pola2 (polymerase (DNA directed), alpha 2): (TS22, RNA in situ) PMID:14681479
- Pold1: (TS22, RNA in situ) PMID:14681479
- Pold3: (TS22, RNA in situ) PMID:14681479
- Polr2b: (TS22, RNA in situ) PMID:14681479
- Polr2l: (TS22, RNA in situ) PMID:14681479
- Por: (TS22, RNA in situ) PMID:14681479
- Ppt1: (TS22, RNA in situ) PMID:14681479
- Prc1: (TS22, RNA in situ) PMID:14681479
- Prdx1: (TS22, RNA in situ) PMID:14681479
- Prim1: (TS22, RNA in situ) PMID:14681479
- Prim2: (TS22, RNA in situ) PMID:14681479
- Prkag2: (TS22, RNA in situ) PMID:14681479
- Prkcz: (TS22, RNA in situ) PMID:14681479
- Prmt2 (protein arginine N-methyltransferase 2): (TS22, RNA in situ) PMID:14681479
- Prokr2: (TS23, RNA in situ) PMID:21267068
- Prpf40a: (TS22, RNA in situ) PMID:14681479
- Prr15l: (TS23, RNA in situ) PMID:21267068
- Psap: (TS22, RNA in situ) PMID:14681479
- Psat1: (TS22, RNA in situ) PMID:14681479
- Ptbp2 (polypyrimidine tract binding protein 2): (TS22, RNA in situ) PMID:14681479
- Ptgs1: (TS22, RNA in situ) PMID:14681479
- Ptprd (protein tyrosine phosphatase receptor type D): (TS22, RNA in situ) PMID:14681479
- Ptpru: (TS22, RNA in situ) PMID:14681479
- Qars1: (TS22, RNA in situ) PMID:14681479
- Qdpr: (TS22, RNA in situ) PMID:14681479
- Qtrt1: (TS22, RNA in situ) PMID:14681479
- Rad21: (TS22, RNA in situ) PMID:14681479
- Rad54b: (TS22, RNA in situ) PMID:14681479
- Rara: (TS22, RNA in situ) PMID:14681479
- Rars1: (TS22, RNA in situ) PMID:14681479
- Rbm4: (TS22, RNA in situ) PMID:14681479
- Rcan1 (regulator of calcineurin 1): (TS22, RNA in situ) PMID:14681479
- Rec8: (TS22, RNA in situ) PMID:14681479
- Reln: (TS22, RNA in situ) PMID:14681479
- Rfx7: (TS22, RNA in situ) PMID:14681479
- Rnf149: (TS22, RNA in situ) PMID:14681479
- Rpn1: (TS22, RNA in situ) PMID:14681479
- Rpp14: (TS22, RNA in situ) PMID:14681479
- Rpp25: (TS22, RNA in situ) PMID:14681479
- Rrm1: (TS22, RNA in situ) PMID:14681479
- Rrm2b: (TS22, RNA in situ) PMID:14681479
- Rsph1: (TS22, RNA in situ) PMID:14681479; (TS22, RNA in situ) PMID:12466854
- Runx1: (TS22, RNA in situ) PMID:14681479
- Runx1t1: (TS22, RNA in situ) PMID:14681479
- Rxrg: (TS22, RNA in situ) PMID:14681479
- Ryk: (TS22, RNA in situ) PMID:14681479
- S100a10: (TS22, RNA in situ) PMID:14681479
- S1pr3: (TS20, RNA in situ) PMID:18924241
- Sack1f: (TS23, RNA in situ) PMID:21267068
- Sat1: (TS22, RNA in situ) PMID:14681479
- Satb1: (TS22, RNA in situ) PMID:14681479
- Scaf4: (TS22, RNA in situ) PMID:14681479
- Scd2: (TS22, RNA in situ) PMID:14681479
- Scn9a: (TS28, knock-in reporter)
- Sdha: (TS22, RNA in situ) PMID:14681479
- Sdhb: (TS22, RNA in situ) PMID:14681479
- Sdhc (succinate dehydrogenase complex, subunit C, integral membrane protein): (TS22, RNA in situ) PMID:14681479
- Sdhd (succinate dehydrogenase complex, subunit D, integral membrane protein): (TS22, RNA in situ) PMID:14681479
- Sec11c: (TS22, RNA in situ) PMID:14681479
- Sem1: (TS22, RNA in situ) PMID:14681479
- Sema3a: (TS22, RNA in situ) PMID:14681479
- Sema3c: (TS22, RNA in situ) PMID:14681479
- Sema5a: (TS22, RNA in situ) PMID:14681479
- Septin7: (TS22, RNA in situ) PMID:14681479
- Setd5: (TS22, RNA in situ) PMID:14681479
- Setmar: (TS22, RNA in situ) PMID:14681479
- Sfn: (TS22, RNA in situ) PMID:14681479
- Sgk3: (TS22, RNA in situ) PMID:14681479
- Shh: (TS17, RNA in situ) PMID:7720571; (TS22, RNA in situ) PMID:14681479
- Siah1b: (TS22, RNA in situ) PMID:14681479
- Sik1: (TS22, RNA in situ) PMID:14681479
- Slc13a1: (TS22, RNA in situ) PMID:14681479
- Slc19a1: (TS22, RNA in situ) PMID:14681479
- Slc1a5: (TS22, RNA in situ) PMID:14681479
- Slc25a3: (TS22, RNA in situ) PMID:14681479
- Slc26a2: (TS22, RNA in situ) PMID:26077908
- Slc2a3: (TS15, RNA in situ) PMID:1289053
- Slc38a10 (solute carrier family 38, member 10): (TS22, RNA in situ) PMID:14681479
- Slc6a8: (TS22, RNA in situ) PMID:14681479
- Slc8a1: (TS22, RNA in situ) PMID:14681479
- Slit3: (TS21, RNA in situ) PMID:14550534
- Slitrk6 (SLIT and NTRK-like family, member 6): (TS23, RNA in situ) PMID:21267068
- Smarca4: (TS22, RNA in situ) PMID:14681479
- Smarce1: (TS15, RT-PCR) PMID:18023262
- Smc1a: (TS22, RNA in situ) PMID:14681479
- Snw1: (TS22, RNA in situ) PMID:14681479
- Sod1: (TS22, RNA in situ) PMID:14681479
- Son: (TS22, RNA in situ) PMID:14681479
- Sox2: (TS22, RNA in situ) PMID:14681479
- Sox5: (TS22, RNA in situ) PMID:14681479
- Sox8: (TS21, RNA in situ) PMID:10684944
- Spast: (TS22, RNA in situ) PMID:14681479
- Sphk2: (TS22, RNA in situ) PMID:14681479
- Sptlc2: (TS22, RNA in situ) PMID:14681479
- Sptlc3: (TS22, RNA in situ) PMID:14681479
- Srebf1: (TS22, RNA in situ) PMID:14681479
- Srpk1: (TS22, RNA in situ) PMID:14681479
- Stil: (TS22, RNA in situ) PMID:14681479
- Stk25: (TS22, RNA in situ) PMID:14681479
- Stk26: (TS22, RNA in situ) PMID:14681479
- Stmn3: (TS22, RNA in situ) PMID:14681479
- Sucla2: (TS22, RNA in situ) PMID:14681479
- Suclg1: (TS22, RNA in situ) PMID:14681479
- Suclg2: (TS22, RNA in situ) PMID:14681479
- Sult2b1: (TS22, RNA in situ) PMID:14681479
- Syncrip: (TS22, RNA in situ) PMID:14681479
- Syt13: (TS22, RNA in situ) PMID:14681479
- Syt7: (TS22, RNA in situ) PMID:14681479
- Tab2: (TS22, RNA in situ) PMID:14681479
- Taf1d: (TS22, RNA in situ) PMID:14681479
- Tango2: (TS21, RNA in situ) PMID:8268909
- Tars1: (TS22, RNA in situ) PMID:14681479
- Tbk1: (TS22, RNA in situ) PMID:14681479
- Tbx1: (TS15, RT-PCR) PMID:19247433; (TS15, RNA in situ) PMID:15385444
- Tcf7: (TS22, RNA in situ) PMID:14681479
- Tcf7l1 (transcription factor 7 like 1 (T cell specific, HMG box)): (TS22, RNA in situ) PMID:14681479
- Tcf7l2: (TS22, RNA in situ) PMID:14681479; (TS22, RNA in situ) PMID:17953485
- Tecr (trans-2,3-enoyl-CoA reductase): (TS22, RNA in situ) PMID:14681479
- Tenm3: (TS22, RNA in situ) PMID:14681479
- Tkt: (TS22, RNA in situ) PMID:14681479
- Tle1: (TS22, RNA in situ) PMID:14681479
- Tle3: (TS22, RNA in situ) PMID:14681479
- Tlx1: (TS15, RNA in situ) PMID:7908826
- Tmeff1: (TS22, RNA in situ) PMID:14681479
- Tmem107: (TS23, RNA in situ) PMID:21267068
- Tmem132c: (TS23, RNA in situ) PMID:21267068
- Tmem176b: (TS22, RNA in situ) PMID:14681479
- Tmem50b: (TS22, RNA in situ) PMID:14681479
- Tmod3: (TS22, RNA in situ) PMID:14681479
- Tmpo: (TS22, RNA in situ) PMID:14681479
- Tmprss4: (TS23, RNA in situ) PMID:21267068
- Tnni3: (TS22, RNA in situ) PMID:14681479
- Tnrc6a: (TS22, RNA in situ) PMID:14681479
- Top2a: (TS22, RNA in situ) PMID:14681479
- Tpi1: (TS22, RNA in situ) PMID:14681479
- Traf4: (TS22, RNA in situ) PMID:14681479
- Trappc10: (TS22, RNA in situ) PMID:14681479
- Trib2: (TS22, RNA in situ) PMID:14681479
- Trim25: (TS22, RNA in situ) PMID:14681479
- Trit1: (TS22, RNA in situ) PMID:14681479
- Trp53bp2: (TS22, RNA in situ) PMID:14681479
- Trp53inp1: (TS22, RNA in situ) PMID:14681479
- Tsc22d1 (TSC22 domain family, member 1): (TS22, RNA in situ) PMID:14681479
- Tst: (TS22, RNA in situ) PMID:14681479
- Tubb4a: (TS22, RNA in situ) PMID:14681479
- Twf1: (TS22, RNA in situ) PMID:14681479
- Txnip: (TS22, RNA in situ) PMID:14681479
- Tyms: (TS22, RNA in situ) PMID:14681479
- Ubash3a: (TS22, RNA in situ) PMID:12466854
- Ube2k: (TS22, RNA in situ) PMID:14681479
- Ube3b: (TS22, RNA in situ) PMID:14681479
- Ube3c: (TS22, RNA in situ) PMID:14681479
- Uchl1: (TS22, RNA in situ) PMID:14681479
- Ugt1a6a: (TS22, RNA in situ) PMID:14681479
- Ugt1a6b: (TS22, RNA in situ) PMID:14681479
- Ugt2b34: (TS22, RNA in situ) PMID:14681479
- Uqcr10: (TS22, RNA in situ) PMID:14681479
- Uqcrc1: (TS22, RNA in situ) PMID:14681479
- Uqcrh (ubiquinol-cytochrome c reductase hinge protein): (TS22, RNA in situ) PMID:14681479
- Urod: (TS22, RNA in situ) PMID:14681479
- Vdac2: (TS22, RNA in situ) PMID:14681479
- Vgll2: (TS17, RNA in situ) PMID:14516696; (TS15, RNA in situ) PMID:14516696
- Vim: (TS22, RNA in situ) PMID:14681479
- Vps26c: (TS22, RNA in situ) PMID:14681479
- Wnk1: (TS22, RNA in situ) PMID:14681479
- Wnt10a: (TS22, RNA in situ) PMID:14681479
- Wnt10b: (TS22, RNA in situ) PMID:14681479
- Wnt11: (TS22, RNA in situ) PMID:14681479
- Wnt16: (TS22, RNA in situ) PMID:14681479
- Wnt4: (TS22, RNA in situ) PMID:14681479
- Wnt6: (TS22, RNA in situ) PMID:14681479
- Wnt7b: (TS22, RNA in situ) PMID:14681479; (TS22, RNA in situ) PMID:17953485
- Wnt8a: (TS22, RNA in situ) PMID:14681479
- Wnt9a: (TS22, RNA in situ) PMID:14681479
- Xpo1 (exportin 1): (TS22, RNA in situ) PMID:14681479
- Ywhae (tyrosine 3-monooxygenase/tryptophan 5-monooxygenase activation protein, epsilon polypeptide): (TS22, RNA in situ) PMID:14681479
- Ywhag: (TS22, RNA in situ) PMID:14681479
- Ywhah: (TS22, RNA in situ) PMID:14681479
- Zbtb20: (TS22, RNA in situ) PMID:14681479; (TS22, RNA in situ) PMID:17953485
- Zbtb7b: (TS23, RNA in situ) PMID:21267068
- Zfand5: (TS22, RNA in situ) PMID:14681479
- Zfp24: (TS17, RNA in situ) PMID:18096443
- Zfp503: (TS22, RNA in situ) PMID:14681479
- Zfp516: (TS22, RNA in situ) PMID:14681479
